Gene list: Hymenolepiasis
Species: Homo sapiens
Database: Enrichr library Rare Diseases AutoRIF Gene Lists
Set type: genes associated with a disease
Resource: https://amp.pharm.mssm.edu/geneshot/

Genes (62):
ABO, ALB, ARG1, BAD, BOLL, C3, CA2, CCL11, CCL22, CD19, CD1D, CD4, CD40, CD5, CD68, CRP, DENND2B, FES, FOXP3, GAPDH, GEM, GPI, GRP, HIRA, ICAM1,
IL10, IL13, IL2, IL4, ITCH, KIT, KLRB1, MAL, MLN, MPI, MPO, MSC, MUC2, NAGA, NOG, NOS2, OCLN, PALM, PAM, PEPD, PGP, PTGS2, RAG1, SOD1, SOD2,
SRI, STAT6, STH, TARS1, TECR, TES, TLR2, TLR3, TLR4, TLR9, TNF, VIP
